Transcription factor: IRX2 (iroquois homeobox 2)
Organism: Homo sapiens
Source: ChEA3 tissue library, fibroblast
Content: genes co-expressed with the factor in samples of this tissue

Co-expressed genes (300):
IRX1 TAFA5 HOXC8 HOXC6 NRN1 IRX5 EN1 ADAMTSL1 METRNL HOXD8 NFIX HOXD4 CARM1 EMILIN2 SAMD1 ZBTB7A TENM2 AXIN2 NOM1 UBTF ITPK1 PABPC4 TRAK1 IRX2-DT VKORC1L1
BMPER FYN RTP1 ARHGAP33 RAD23B XG FOXD1 EPN1 TLN2 KDM2B HOXC4 ARHGAP35 KHSRP MAP3K3 RXRA EMP1 SKI LRP3 ABHD17A C11orf87 TCF3 HNRNPA0 MBD2 ZNF777 HAND2
IRS2 OLFM1 GRIN2D YBX1 MTA1 SLIT3 GDNF WIZ MARK4 ISLR AP2A2 CBARP TBX1 DLST HOXC5 DIRAS1 RAB11FIP3 RRAS2 COL6A1 HDAC6 WDR82 SAP30L SLC49A3 HOXC9 KLHL25
TGFBR3 GATAD2A DVL1 REXO1 CTDNEP1 RAPGEF1 HSPB7 TWIST2 NHSL3 STS JDP2 NSMF FOXL2 NELFB CBX4 CDC42BPB HOXB1 CSNK1G2 OPLAH RAB35 AUTS2 MSL1 SP9 AC009336.19 KCNK2
LGR4 PABPN1 DDX54 SEMA6C GAL3ST1 APBB1IP STRN DDX51 SYNGAP1 ITGB5 IPO7 DGKZ FAM180A RYBP DNM1 RABL6 AP3D1 ERF SRC PODXL TWIST1 HDAC5 CDC42BPG APLP2 PKN1
UPF1 CTSZ BTBD2 PLEKHM2 MYO1D YPEL1 MYO1E MAPKAP1 ZNF598 INKA2 SASH1 FZR1 STK11 ZNF660 GREM2 BAIAP2L2 HSPB6 ARHGEF11 H2AZP3 IER5L SLC13A1 HOXD3 MTSS2 HNRNPUL1 RP5-1187M17.10
IQSEC1 CHST9 PELP1 KLF16 OLIG3 WIPF1 HIRA ADCY7 GALNT15 PHRF1 FBLN2 FSCN1 FBRSL1 TBCD LSM14B COL6A2 LCTL STK24 ADRA2A CTXND1 NOP53 PABIR3 PLPP3 TMEM250 MARK2
LAMP1 VIM RCN3 CBLN1 ERGIC1 BAHD1 CALM3 ERBB2 SERBP1 PLCB3 RP11-488C13.1 TNK2 RNF187 ARID3B CCNY ATXN7L3 GTF3C4 TMEM119 PTPRA DYNLL2 PPDPF RP11-753C18.8 ZIC3 SLC6A8 GCNA
TGFB1 CD68 CMIP AXIN1 RP11-6J24.3 CTU1 GLYR1 HAVCR2 ST8SIA2 TSHZ2 CEP170B ANO8 RANBP3 TRAF7 CARMIL2 TBC1D16 IFITM10 STRN4 SLC44A1 GALP HNRNPL TENM3 TRAM2 SIRPA NDNF
USF2 MAP4K4 GNAS FN1 SNX21 SERTAD2 VSTM4 TTLL12 HIP1 GNL2 PRDM14 SBF1 GLUL RBM15B GINS4 BLTP2 AKT2 INTS1 LRRN4CL IRX3 DMWD PNMA8B EPB41L1 MRPL49P1 MLLT1
RTL5 ABCF1 CIC KBTBD11 GIT1 IPO5 SMARCC2 RBM38 MLEC YY1 USP7 VASN OTUD5 WIF1 BCL2L11 SCRIB FKBP8 PACS2 TNRC18 SCAF1 ZMIZ2 SOX12 CACHD1 SF3A2 RP11-834C11.12
MED22 FGFR1 UBE2I SF1 RABL2B ZNF358 TTC7A CDK11B PAFAH1B1 GIGYF1 URI1 ATP8B2 AHNAK2 LPCAT1 FOXO4 LRFN3 CDK16 SPAG9 PHF13 MMP24 PACSIN3 SENP3 KPNB1 AP2A1 GNA11
